Organism: Homo sapiens
Source: Harmonizome dataset GO Molecular Function Annotations 2015
Set type: molecular function

Genes (8):
OPRD1 OPRL1 NPBWR1 OPRK1 SIGMAR1 OPRM1 OGFR NPBWR2

Set: opioid receptor activity
Combining with an opioid (any narcotic derived from or resembling opium), and transmitting the signal across the membrane by activating an associated G-protein. (Gene Ontology, GO_0004985)
Link: http://amigo.geneontology.org/amigo/term/GO:0004985
